GO term: negative regulation of amyloid-beta formation
Species: Xenopus tropicalis
Database: Gene Ontology annotations
Description: Any process that stops, prevents or reduces the frequency, rate or extent of amyloid-beta formation.
Identifier: GO:1902430
Synonyms: down regulation of beta-amyloid formation; down-regulation of beta-amyloid formation; downregulation of beta-amyloid formation; negative regulation of beta-amyloid formation
Parent terms: is a regulation of amyloid-beta formation; is a negative regulation of amyloid precursor protein catabolic process
Regulates: negatively regulates amyloid-beta formation
Aspect: biological process
Evidence codes: IEA electronic annotation; ISS sequence or structural similarity

Genes annotated directly (3):
- pin1 (peptidylprolyl cis/trans isomerase, NIMA-interacting 1): acts upstream of or within, IEA
- rtn2 (reticulon 2): acts upstream of or within, ISS
- rtn3 (reticulon 3): acts upstream of or within, ISS
